Transcription factor: RORA (RAR related orphan receptor A)
Species: Homo sapiens
Database: ChEA3 tissue library, fibroblast
Content: genes co-expressed with the factor in samples of this tissue

Co-expressed genes (300):
IGF1, KIDINS220, PIK3R1, CEP85L, BCL2L1, DCLK1, KIF5C, NRSN1, GRM5, HLF, CRY2, NRXN2, BIRC6, CSRNP3, RLF, HERC1, NCAM2, APC, TTBK1, SPTBN1, PCSK1N, SBF2, BLTP1, SYNE1, GASK1B,
HIVEP2, GPRIN3, TMOD2, XPR1, RRAGD, MYT1L, CDR1, PPM1L, NCOA1, DUSP8, SNAP25, RIMBP2, PHF3, RUFY3, KRTAP5-2, SPG11, RALGAPA1, TET2, WDFY3, ROBO1, DICER1, DUSP26, MIA3, MATR3, RARB,
TSHZ2, GUCY1A2, CLASP2, UBR5, FOXK1, ANK2, CNTN1, NBEA, MTCL3, SNAP91, MED13, ZC3H6, ITPR1, FBXL21P, TRPS1, CPE, MYCBP2, ABCD2, FAT3, CHST11, SECISBP2L, MAP3K10, REV3L, FBXW7, LSAMP,
RANBP2, ZDBF2, KIF1B, SCAF8, SLC23A2, SCAMP5, NR1D1, KMT2C, PDE4DIP, SCRT1, RABEP1, PPFIA2, CYFIP2, ADGRB3, ZNF609, TXLNB, LNPEP, MGA, KIF1A, TRIM9, DOK6, ASH1L, LMTK2, FEM1B, AC012078.2,
CLCN4, CEP350, R3HDM2P1, VPS13C, BRSK1, KDM5B, KBTBD11, LRP1B, EFNA3, RRM2B, DOCK3, BMF, PEG10, UTRN, RLIM, APBB1, PCDHAC1, VPS13D, COL25A1, AKAP11, SF3B1, STMN4, NSG2, CAMK4, FAT4,
GRIA2, SLC8A3, ZFR, BRINP1, HS6ST3, DST, PPARGC1A, UBC, AFF4, THSD7A, TULP4, DTX3, GTPBP1, SLC4A10, RC3H2, ZBTB37, ARHGAP12, PLCL1, TRIL, HR, PDE4D, SYT1, DLX1, NCAM1, PSD3,
RAPGEF4, DNM3, WAC, PDE3A, ZNF91, HECTD1, RGPD5, CPEB4, TAOK1, DUX4L4, INSYN1, HLA-B, DUX4L8, ANKRD17, RMND5A, PSD, SEPTIN3, SOD2, DDX24, NAP1L2, HIPK3, EFR3A, KMT2A, DLX2, DHRS3,
HECTD4, FAM171A2, BRAF, PITPNM1, ARHGAP20, ATRNL1, OLFM3, NBL1, JUN, LNX1, SESN3, DTX1, ADGRB2, JMY, CXXC4, TCF20, ZBTB4, LAMA4, RGPD8, SBF1, BRINP3, FAM13C, PODXL2, BRINP2, CCNL2P1,
LONRF3, DYRK2, SPAG6, PI15, ARHGEF12, CLTC, MEF2C, ATP8A1, PCNX1, YTHDC1, IRF2BP1, CPNE4, ITM2A, ASTN1, ARHGAP5, ZNF776, KIAA0513, CDS2, FAM53B, MYO1B, BDP1, ZNF385D, THRA, CHD8, KDM7A,
ZBTB10, FOXO6, RIMS1, KLHL11, VPS41, SYP, DLG2, FBXO21, HSPA4L, CA11, NBAS, LATS1, LMTK3, ADGRL1, SLC22A17, LIN7A, SRGAP3, ASCL5, KLF9, GAS7, PNRC1, POU2AF2, DDX6, RALGAPB, SYT11,
CERS6, KRTAP5-1, PRSS12, SLC7A14, CNTN5, ATF7IP, CCSER1, EXOC4, PRICKLE2, ENHO, SUSD4, GIGYF2, TCF4, TWIST1, ZFAT, CDK5R2, LRBA, KIFAP3, AVL9, POU2AF3, FOXO3, AKAP9, LRRC4B, KDM5C, DYNC1I1,
PPP1R12B, GABRB2, LDLRAD4, CEP120, MPDZ, ALKBH5, SMARCA2, DYNC1H1, ATG2B, BRSK2, TGFB3, NEXMIF, MTMR9, GPR149, TBC1D9, SMIM10L2B, BRWD1, PPP2R2B, TMEM65, KALRN, GUCY1A1, DMXL2, RB1CC1, UVRAG, STRN
